histone H3R2 demethylase activity
Bos taurus, Gene Ontology annotations

Catalysis of the removal of the methyl group from a modified arginine residue at position 2 of the histone H3 protein. This is a dioxygenase reaction that is dependent on Fe(II) and 2-oxoglutarate.

Identifier: GO:0033746
Synonyms: histone demethylase activity (H3-R2 specific); histone H3-methyl-arginine-2 demethylase activity; histone H3-R2 demethylase activity; histone H3R2me demethylase activity
Parent terms: is a 2-oxoglutarate-dependent dioxygenase activity; is a histone H3 demethylase activity
Aspect: molecular function
Evidence codes: ISS sequence or structural similarity

Genes annotated directly (1):
- JMJD6 (jumonji domain containing 6, arginine demethylase and lysine hydroxylase): enables, ISS
